Organism: Xenopus tropicalis
Source: Gene Ontology annotations
Aspect: biological process
Evidence codes: IBA biological aspect of ancestor; IEA electronic annotation; ISS sequence or structural similarity

Genes annotated directly (3):
- sirt7 (sirtuin 7): acts upstream of or within, IEA | involved in, IBA
- kdm1a (lysine (K)-specific demethylase 1A): acts upstream of or within, IEA
- trrap (transformation/transcription domain-associated protein): involved in, IBA

Genes annotated directly: acts upstream of or within, ISS (4):
babam1, brcc3, rnf168, trip12

GO term: DNA repair-dependent chromatin remodeling
A chromatin remodeling process that allows DNA repair enzyme to access genomic DNA and repair DNA lesions.
Identifier: GO:0140861
Synonyms: DNA damage-dependent chromatin remodelling
Parent terms: is a chromatin remodeling; part of DNA damage response
